Gene set: WP_GLUTATHIONE_AND_ONE_CARBON_METABOLISM
Species: Mus musculus
Database: MSigDB 2026.2.Mm, WikiPathways
Description: Glutathione and one carbon metabolism
Exact source: WP730

Members (31):
Cth, Ggt5, Ggt1, Mat2b, Gpx4, Mat1a, Bhmt, Cbs, Shmt2, Ahcyl2, Gss, Gclc, Idh1, Gpx2, Mtrr, Gsr, Ahcy, Mtr, Amt, Dnmt3a, Chdh, Mthfr, Gpx3, Gpx1, Gclm,
G6pdx, Anpep, Shmt1, Oplah, Dnmt3b, Dnmt1
